GO term: thrombopoietin-mediated signaling pathway
Species: Gallus gallus
Database: Gene Ontology annotations
Description: The series of molecular signals initiated by thrombopoietin binding to its receptor on the surface of a target cell, and ending with the regulation of a downstream cellular process, e.g. transcription.
Identifier: GO:0038163
Synonyms: THPO signaling pathway; THPO/MPL signaling pathway; thrombopoietin receptor signaling pathway
Parent terms: is a chemokine-mediated signaling pathway
Aspect: biological process
Evidence codes: IBA biological aspect of ancestor; IEA electronic annotation

Genes annotated directly (5):
- RBM15 (RNA binding motif protein 15): involved in, IEA
- SH2B3 (SH2B adaptor protein 3): involved in, IBA; IEA
- THPO (thrombopoietin): involved in, IBA
- MPL (MPL proto-oncogene, thrombopoietin receptor): involved in, IBA; IEA
- JAK2 (Janus kinase 2): involved in, IEA
